# EIF3L

Organism: Homo sapiens
Source: miEAA, miRTarBase mature

microRNAs (24):
- hsa-miR-7851-3p
- hsa-miR-124-3p
- hsa-miR-4736
- hsa-miR-340-3p
- hsa-miR-19b-3p
- hsa-miR-3914
- hsa-miR-6893-5p
- hsa-miR-5197-5p
- hsa-miR-1827
- hsa-miR-4763-3p
- hsa-miR-4722-5p
- hsa-miR-769-3p
- hsa-miR-4768-3p
- hsa-miR-665
- hsa-miR-940
- hsa-miR-7150
- hsa-miR-873-5p
- hsa-miR-4649-3p
- hsa-miR-320a-3p
- hsa-miR-1207-5p
- hsa-miR-7-5p
- hsa-miR-7160-5p
- hsa-miR-6808-5p
- hsa-miR-490-3p
